# DNDI1417025

Organism: Homo sapiens
Source: DGIdb

Targets (7):
- CYP1A2 (cytochrome P450 family 1 subfamily A member 2): DTC
- NPC1 (NPC intracellular cholesterol transporter 1): DTC
- RAB9A (RAB9A, member RAS oncogene family): DTC
- MAPT (microtubule associated protein tau): DTC
- CYP2C19 (cytochrome P450 family 2 subfamily C member 19): DTC
- TARDBP (TAR DNA binding protein): DTC
- CYP3A4 (cytochrome P450 family 3 subfamily A member 4): DTC
